Organism: Bos taurus
Source: Gene Ontology annotations
Aspect: molecular function
Evidence codes: IBA biological aspect of ancestor; ISS sequence or structural similarity

Genes annotated directly (4):
- PITPNM1 (phosphatidylinositol transfer protein membrane associated 1): enables, IBA
- PCTPC (phosphatidylcholine transfer protein C): enables, ISS; IBA
- PITPNA (phosphatidylinositol transfer protein alpha): enables, IBA
- PITPNB (phosphatidylinositol transfer protein beta): enables, IBA

Further genes annotated to more specific terms (11):
- ABCG1 (ATP binding cassette subfamily G member 1)
- ATP8B2 (ATPase phospholipid transporting 8B2)
- ABCA7 (ATP binding cassette subfamily A member 7)
- ABCA3 (ATP binding cassette subfamily A member 3)
- ATP10A (ATPase phospholipid transporting 10A (putative))
- ABCA1 (ATP binding cassette subfamily A member 1)
- LOC516849 (phospholipid-transporting ATPase FetA)
- ABCB4 (ATP binding cassette subfamily B member 4)
- ATP10B (ATPase phospholipid transporting 10B (putative))
- ABCB1 (ATP-dependent translocase ABCB1)
- ATP8B1 (ATPase phospholipid transporting 8B1)

GO term: phosphatidylcholine intramembrane carrier activity
Enables the transport of phosphatidylcholine from a region of a membrane to a different region on the same membrane.
Identifier: GO:0008525
Parent terms: is a intramembrane lipid carrier activity
Child terms with annotated genes: phosphatidylcholine floppase activity (6); phosphatidylcholine flippase activity (6)
